Organism: Mus musculus
Source: DoRothEA, low-confidence levels D and E
Confidence scale: A (highest, curated) to E (lowest, predicted from motifs or co-expression)

Confidence E, positive mode of regulation (299):
2510009E07Rik, Aatk, Abca2, Abcb4, Abcc8, Abcg3, Abcg4, Adam23, Adamts19, Adamtsl5, Adgrb3, Adgrg6, Adgrl3, Ajap1, Aldh1a1, Aldh1a7, Angptl7, Ank2, Ank3, Aplp1, Arhgef10, Art3, Aspa, Astn2, Atp1a2,
B4galnt1, B4gat1, Bche, Brsk1, C1qtnf2, Cacna1d, Cacnb4, Cadm1, Cadm2, Cadm3, Cadm4, Cdh19, Cdh2, Cdh6, Cecr2, Celsr2, Cers1, Chl1, Chst9, Cldn19, Cmtm5, Cnnm1, Cntfr, Cntn1, Cntn2,
Col28a1, Col4a6, Col9a1, Colgalt2, Csdc2, Csgalnact1, Ctnna2, Ctnna3, Ctnnd2, Dab1, Dact3, Dbndd2, Dclk1, Dennd2a, Dgkg, Dhh, Dipk1c, Dkk3, Dlx1, Dnajc6, Drc1, Drp2, Dtna, Efs, Elfn2,
Elmo1, Emilin3, Entpd2, Epb41l2, Epha3, Epha5, Epn2, Erbb3, Extl1, F10, Fat3, Fbln2, Fez1, Fhod3, Fign, Flrt3, Fmn2, Fmnl3, Foxd1, Foxd3, Foxl1, Frmd5, Frrs1l, Fry, Fstl5,
Galnt17, Gas7, Gcgr, Gdf1, Gdf10, Gfra3, Gjc3, Gli1, Gnao1, Gng2, Gpm6a, Gpm6b, Gpr173, Gpr37l1, Gria3, Grik2, Grik3, Grik5, Gsn, Hepacam, Heph, Hey2, Hkdc1, Hspa12a, Igsf1,
Igsf11, Insc, Itga8, Itgb4, Itgb8, Itih3, Kank4, Kcna2, Kcna5, Kcnh2, Kcnh8, Kcnj3, Kcnmb1, Kcnmb4, Kif1a, Kif5a, Kirrel3, L1cam, Lgi1, Lgi3, Lgi4, Lrrc7, Lrrtm1, Lsmem2, Ltbp4,
Lypd6, Mag, Mal, Matn2, Mchr1, Megf10, Megf9, Mkrn3, Mlip, Mpz, Mt3, Myo3a, Myoc, Myocd, Myot, Nap1l3, Ncam1, Ncam2, Ncmap, Ncs1, Ndst3, Nes, Nfatc2, Nim1k, Nkain2,
Nkain4, Nlgn3, Nos1, Nr1h4, Nrn1, Nrxn1, Nrxn3, Ntf3, Ntm, Ntn1, Ntrk2, Ntrk3, Ogdhl, Opcml, Otogl, P2rx7, P2ry14, Paqr6, Pcdh10, Pcdh7, Pcsk2, Pdzd2, Pdzd4, Pgm5, Pgr,
Pkia, Plat, Plekhb1, Pln, Plp1, Plppr4, Plxnb3, Pmp2, Pnck, Polr2f, Pou3f1, Pou3f2, Ppp2r2b, Prdm16, Prex2, Prima1, Prx, Ptchd1, Ptk2, Ptn, Ptpn5, Ptprz1, Ranbp3l, Rasgef1c, Rasl12,
Reep1, Reln, Rxrg, S100b, Sbspon, Scn2b, Scn7a, Scrg1, Sema3b, Sema3d, Sema7a, Septin3, Serpina5, Sfrp5, Sgca, Sgsm1, Sh3tc2, Shc4, Shisa6, Shisa9, Shroom3, Slc17a7, Slc22a17, Slc25a48, Slc35f1,
Slc5a7, Slitrk2, Slitrk6, Smim10l2a, Snca, Sorcs1, Sorcs2, Sorcs3, Sox2, Sox8, Spmip5, Srcin1, Srl, St6galnac2, St6galnac5, Stox2, Stxbp5l, Sv2a, Sv2b, Syndig1, Syt14, Tafa5, Tceal7, Tenm2, Tenm3,
Tfap2a, Tmem132b, Tmem200b, Tmem255a, Tmem71, Tmod2, Tox, Trabd2b, Trdn, Tspan11, Tspan15, Tspan8, Ttc28, Ttll7, Ttyh1, Ttyh2, Tub, Tubb4a, Unc13c, Vstm4, Xkr4, Zeb2, Zfp385b, Zfp711

Transcription factor: Zfp536 (zinc finger protein 536)
